GO term: actomyosin contractile ring
Species: Homo sapiens
Database: Gene Ontology annotations
Description: A cytoskeletal structure composed of actin filaments and myosin that forms beneath the plasma membrane of many cells, including animal cells and yeast cells, in a plane perpendicular to the axis of the spindle, i.e. the cell division plane. In animal cells, the contractile ring is located at the cleavage furrow. In budding fungal cells, e.g. mitotic S. cerevisiae cells, the contractile ring forms at the mother-bud neck before mitosis.
Identifier: GO:0005826
Synonyms: CAR; contractile actomyosin ring
Parent terms: is a contractile ring; part of cortical actin cytoskeleton; part of cell division site
Aspect: cellular component
Evidence codes: IBA biological aspect of ancestor; IDA direct assay

Genes annotated directly (4):
- MYH9 (myosin heavy chain 9): located in, IDA PMID:11029059
- ANLN (anillin, actin binding protein): is active in, IBA | located in, IDA PMID:10931866
- MAEA (macrophage erythroblast attacher, E3 ubiquitin ligase): located in, IDA PMID:16510120
- RTKN (rhotekin): is active in, IBA
